# MLX (MAX dimerization protein MLX)

Organism: Homo sapiens
Source: ChEA3 tissue library, adipose
Content: genes co-expressed with the factor in samples of this tissue

Co-expressed genes (300):
ATP5PF, TOMM6, ATP5PO, COX4I1, ATP5MG, COX5A, TXN2, APEX1, NDUFA8, NDUFB9, TRAPPC3, RNF5, EIF3K, ELP5, NDUFB4, PCBD1, HADH, PNKD, LTAP1, SOD1, SNAPIN, MRPL16, NDUFA12, DHPS, HIBADH,
COX6B1, MTFR1L, COXFA4, DCTN3, MRPL24, CYSTM1, PFDN1, ECH1, NDUFA6, TMEM120A, PPP1R7, HINT2, NDUFS3, TIMM21, HSPE1, ATP5F1C, PSMB4, NDUFA1, NEDD8, CHCHD4, SRP14, PSMB6, COX6C, GSTK1, ATP5MF,
CHMP2A, MGST2, UQCC6, LAMTOR5, PARK7, BLOC1S1, AK2, NELFE, NDUFB8, UBAP1, ARV1, SSU72, DAP3, FUNDC2, COMMD7, MT-CO2, BRK1, PET100, FLAD1, SMDT1, TBCA, MGST3, NIT1, ACOT13, LAMTOR1,
SUCLG1, TTC1, TMEM11, COX17, CZIB, NDUFB3, HIGD2A, PSMB7, IDH3B, MRPS21, TUSC2, PEBP1, FBXO6, SNU13, MDH2, ACOT4, ECHS1, EMC7, SERPINB6, TRMT112, CCDC12, POLR2J, C19orf53, CYB5A, PRDX3,
MSRA, DYNLL1, ATRAID, TIMM10, CIB1, RPL27, ATP5MK, ACAA1, COX6A1, SLC35A4, USE1, SURF1, ATP5MC2, BUD23, SVBP, PMVK, ATPAF1, AMZ2, TMEM205, POLR2G, WDR83OS, DCTN6, CISD3, ATP5ME, MPC1,
NDUFA7, NME4, KGD4, ATP6V1E1, SLC25A5, TMEM230, BANF1, ZNF691, PIN4, MRPL20, SNRNP25, ACAT1, MRPL33, MKKS, ATP5F1B, MRPS15, NUDT15, MANBAL, EDF1, MRPL40, UQCRB, GOLGA7, NDUFS4, SAP18, ATP6V0E1,
LSM3, PIP4P1, MTARC2, HDDC3, MTRES1, ESD, NDUFA10, QDPR, ATP5F1E, C6orf136, VCF2, RNF167, ENSA, FAM120AOS, TMEM14B, HMGN3, ATP5MC1, EBAG9, SEPHS1, NFU1, MRPL43, SDHC, FAM89A, UBXN1, PPP1R11,
METTL5, SUPT4H1, TRAPPC4, SDHD, FAM32A, ABITRAM, BTBD6, C2orf76, SPG21, DYNLRB1, AIFM1, NDUFB10, SNX3, TEAD2, UQCRC2, ECI2, MIEN1, PSMA7, MICOS10, RPL36AL, TMEM126A, MRPS18B, GPKOW, CH507-9B2.3, FAH,
CFAP298, CACYBP, PFDN2, UQCR10, APOO, ATP6V1F, ABHD14B, TMEM14C, IDH3A, NDN, CHCHD10, MRPS14, NIPSNAP2, RER1, CSTB, BLVRA, MTHFS, PIGS, TMEM143, PXMP2, TSG101, ERAL1, SMIM20, TECR, UBL5,
ISCU, PSMC5, LYSET, BCAP31, NDUFS5, HINT1, NAA20, OCEL1, COQ6, NDUFB5, MRPS33, EMC3, MRPL58, PSMD8, GTF3A, TMEM242, CSNK2B, CLDND2, TMEM42, MRPL15, MRPL9, UBE2A, NR2C2AP, MRPL27, DNAJC30,
MRPL51, SAT2, HAX1, ZCRB1, BABAM1, VPS72, C18ORF21, NDUFA2, MAF1, UFC1, PSMD4, RPL41, MRPL10, NDUFC1, COPRS, STX8, RWDD1, MRPL18, RP11-178C3.1, CRELD1, GPN3, RNASEK, RP11-111K18.1, PRKAG1, UCK1,
GTF2A2, LSM6, WIPI2, TOMM7, RBX1, DHRS7B, DECR1, HSD17B8, PSMB1, ARMCX6, ZBED11, DLD, SNRPC, PARP3, CIAO2B, HIKESHI, ZFYVE19, NDUFS6, PDAP1, CUEDC2, UNC50, LAMTOR4, MRPL34, NAXD, UQCRH
